Gene list: PMC5817105-thnov08p0972s2.xls-SIX3-GeneName SIX3
Species: Homo sapiens
Database: Enrichr library Rummagene transcription factors
Study: PMC5817105
Set type: gene sets mined from supplementary tables of open-access papers
Resource: https://rummagene.com/

Genes (876):
PIF1, GSTM5, SPDYE4, ITGBL1, APOBEC3B, ANKRD33, IFIT2, PAPPA2, RBM12B, WFDC9, DAPP1, RHOXF1, HEBP1, PLEKHG1, ATP6AP1, LILRA2, LIMS1, GGTLC2, CREBRF, AZGP1, GAD1, KCNG4, MCM7, ZCCHC8, ALDH18A1,
ZNF722, ACE, NPTX2, MS4A6A, PNRC1, PRR5, MYH4, NFIB, CST9L, MAZ, LHFPL7, PILRB, CLRN1, SH2D2A, CMTM5, OR4M1, ESR1, BMP7, OR1F1, NCKAP1L, WNT5A, TMOD4, TRIM49B, GYPE, PPP1R17,
RAB30, VAV3, OR6B2, FANK1, DMTF1, LAMC1, CCL21, GYPB, H2AC19, PRPS1, PCDHB10, PICALM, APLN, AMY1C, FCAMR, LGMN, TMEM255A, OR2T12, RIC1, KRTAP10-5, SNAP91, REP15, OR2Y1, NFAT5, BDH1,
APOC4, USP50, TTLL12, POLR2J2, ROR2, ZNF486, TAF1A, GGT2P, TRIM77, SLC26A7, XPOT, ATXN2, ABHD2, SPON1, RAB24, SPACA5B, GRM3, ULBP3, SRPX2, ASIC5, KRTAP10-3, KCNC2, CLEC18A, PLPPR1, CKLF,
CHN2, SPACA5, TUT4, ST3GAL1, GPA33, IFNA21, SASH3, HLA-DQB2, SMR3A, TNFAIP3, KRTAP10-4, SMARCA1, KRTAP10-2, PLPP4, NR2E1, DNTT, SOX3, KAT8, GAST, CT47C1, TADA1, SLC17A5, BANP, CCDC74B, IFNA13,
SAP30, TMCO6, OR6C6, LILRA3, BRICD5, CLEC18B, RINT1, CNKSR3, OR4M2B, SPRR2B, KIF16B, CCL4L2, OR4M2, LUM, TRIM64, OR5AS1, CCN2, DCHS2, CT47A7, GK5, ACR, IFNA5, IL1R2, THEM5, TPRA1,
WDR74, RNF32, CLEC14A, PTTG1IP, PLEKHA8P1, POLR2J3, ENAH, REG4, PTGDR, ABCG8, AVIL, PARP1, RTEL1, ACMSD, KRTAP10-8, WDR53, FOXD4L5, HEPACAM2, ABCA3, CFHR1, TLDC2, POLR2H, ABCA8, JAG1, OR2V2,
CLCN2, CYLD, FOXS1, SPRR2F, SERPINA5, ARL9, GMFB, GJA5, PYM1, TGIF2LX, FOXC2, CT47A5, GPR85, VTI1B, ICOS, CTSK, EVA1C, CCDC134, FAM163A, RFLNA, CXCL1, CD96, EPS15, TPH2, LILRA4,
ACSM2B, LRRN3, CSHL1, PPP1R36, ZNF23, TMEM176A, ZNF735, FEZ1, CCL4L1, CCL4, OR4F17, FEZF2, IPPK, MRGPRX3, RSBN1, ACSM2A, DEFB109B, TMEM14B, NUDT10, IFNA2, PDC, ZNHIT1, CADPS, PTGIS, BOK,
MRGPRX2, PCDHGB2, ROPN1L, TSPYL4, ADAMTS19, OR10H3, DCLRE1B, TRIM43B, FCGRT, AKR1D1, OR5W2, SLC10A1, CXCL3, FOXJ3, CLEC18C, B3GALT1, ATP5MF, PODXL, RPL37A, ZNF266, SYT6, KLHL25, KRTAP10-11, FSCB, EIF4E3,
PRDM1, DPH3, OR10H4, ZBTB7C, PTH2R, SHD, POLR2J, KCNK18, TBX15, SLC30A8, TBX1, IRF2BPL, SPRR2A, FOXD4L4, JADE3, SPRR2D, WLS, KRTAP12-3, ZSCAN4, RBP1, ASB6, LRRC18, SH3GL2, ANGPT1, TFDP1,
TRIM31, SMPDL3B, OLAH, IFNA6, ZSCAN12, DENND4A, GRIK4, SLC9A8, LTB4R, LILRA6, FOXD4L1, CXCR1, PDLIM1, KRTAP10-12, DMGDH, PRB3, SLCO2B1, SIX4, CDKN1C, CD3D, CCNB2, NEFH, MICALL1, TRIM49D2, GSG1L,
ST7, FZD1, SYNE3, ZNF217, PSMC2, ARL13A, CT47B1, CCM2, IFNA4, CIDEB, POU4F3, COMP, LY96, DUT, AMY1A, BHMT2, FKBP14, DIAPH2, CT47A10, RPL37AP8, C1QTNF9, PLEKHB2, LY6E, DSG2, CPB1,
MS4A6E, CER1, TMF1, PTGER3, AMY2A, ABCA5, GNAS, STK38, FSTL4, GLI1, TRIM49C, CR1, RPS6KB1, ADAMTS9, CARMIL3, OR2A1, UBE2Q1, SERPINA10, IER5, CA4, ZNF597, FCHSD2, CNNM4, KRT6C, TRIM49,
CDX4, KRTAP4-11, AGTR1, CT47A2, PRSS58, HERC1, IFNA7, TSPAN2, RAD1, MTF1, ONECUT1, CT47A12, CBY2, MUS81, TATDN1, ACSM3, DPPA4, GIPC1, ADAM30, CWF19L1, COG1, OR1B1, XPR1, NLRP7, ZNF827,
TMEM14DP, RFLNB, FAM114A1, OR6B1, PNMA5, CDCA4, KRTAP10-1, IRF8, CACNB2, FOXD4L3, PPAT, ANKRD29, HRH2, GPR155, TIGAR, ZNF136, OR5H2, FOXD4L6, IL7R, OLIG1, SSPN, TRIM64B, TAS2R60, REG1B, TSBP1,
HRNR, OR4C12, OCM2, ULBP2, TM4SF1, MORC1, TPSAB1, ZBTB40, TAAR6, RFC2, EZR, SLC25A24, CMIP, CT47A3, NAA60, PTCH2, MOGAT1, ADAMTS3, FXYD2, RPL29, REC8, PAX4, CORO2A, UGT1A1, GNA15,
MTFP1, IFNA14, HYOU1, ZEB2, MRPL19, CSH2, CRNKL1, KATNBL1, CT47A4, SDCCAG8, SLC4A5, CR1L, KRT6B, SBSPON, ACTRT1, CCDC74A, CFAP221, PRELID1, AMY1B, TDRD5, PDE4B, BMPR1A, ZFAT, KRT35, NUDT3,
CFL1, INSL5, GLIS3, IFNA1, PRLHR, ADNP2, PLEKHA8, APOH, KRT6A, CD3G, KCND2, SAR1B, AANAT, ZNF407, PTPN21, SEPTIN11, LILRB2, ZMAT1, PPP1R3A, OR6B3, SLC26A9, ST8SIA6, IMPACT, CAVIN4, CPLX3,
TIPE3, COL15A1, HTR2A, TFDP3, ARID3B, APOBEC3G, DCUN1D3, PCDHGA5, OLFM3, WFDC13, MYCT1, CSTF2, PRB1, GPR37L1, FOXD4, SPRR2E, C8A, WNT1, BTLA, CD34, CNTNAP2, BMP10, TECPR1, LRRC40, DHRS9,
HTR1A, P2RY6, ADAD2, CYB5A, ZNF562, TCEA1, GPC3, COX16, PRB4, CHIA, ZIC1, AHNAK, ALKAL2, FAM222A, OR1F2P, SLC38A4, SELE, H2AC4, PRH1, SST, OR2A42, OR2T8, LILRA1, IL36B, C1QTNF9B,
GAB3, SMIM14, PKN1, GH1, CYP1A1, UNC80, ACACA, RIPOR2, KIAA1143, H2AC8, TCEAL8, ABCA6, GALNT17, MDC1, DDX60, GH2, HGF, DYNC1I1, PIP4K2C, GAL3ST3, PLAC8, MRC2, H3C15, PCSK2, WAS,
HTR4, TEX55, OR5H1, ASGR1, SPG7, SORBS1, CT47A9, PKD1L2, NFE2, TARS1, IFNA10, VSX1, KRT72, RHOJ, LILRB5, MLANA, GAS6, TRHR, TAS2R40, OR2T6, FABP6, ZNF506, NPHS2, CCDC196, CSH1,
KALRN, CACNA2D4, OR2T29, KNSTRN, PPIE, LENEP, OCM, DPH3P1, TUBB, CNGA2, KLHL21, NEURL4, CST9, LLPH, GFRAL, PCDHA9, GGTLC3, ZFPM2, KRT86, TRIM49D1, APOBEC3F, FMN2, GPR101, ST3GAL3, TRIM51,
CAPRIN2, OR4D6, CT47A8, PRB2, OR5M9, OR5H15, GUCA1B, MGAM, NEU2, OR4F4, DAO, OR4F5, SLC35D1, TFF1, CFHR2, DNAH9, GNG11, OR2T5, ABRA, ACTR5, NCF2, DEFB123, H3C13, TCHHL1, TTLL4,
CHCT1, TCP10L, DPP6, HP, USP8, DDIT4, TDRD6, APCS, ZNF561, KIF15, SH2B2, PROK1, TAS2R4, SMG8, MLH3, OR2T33, ZDHHC7, ABCC1, STX11, WNT3, ADRB3, SOX4, NSG1, GATA2, NAAA,
OR4C46, IFNA16, TRPM3, ETV6, CACNG1, GGT1, OR6K6, KRTAP10-10, BTNL2, PCDH10, SYNPR, HLA-DQB1, BLTP3B, HPR, OR6S1, CNIH4, OR6A2, ULBP1, CHRAC1, BUD31, CELF1, OR4A8, CRYM, ACTA1, LRP4,
CCDC137, GGT3P, TAAR5, MOBP, ZNF654, GYPA, DRC5, KEL, OR4N4, RAB38, DRD2, NRF1, ZNF394, OR11G2, CABP5, MYLK, ZNF124, ID3, CDKL2, TADA2A, CCL15, ZNF880, HLA-DQA2, SF3B2, COPS6,
CD300C, SDR16C5, TMEM14C, FLT3, NFASC, SP7, CT47A11, MED21, OR4N4C, OR4A5, ASB9, IGSF11, OXLD1, PIGC, TMEM176B, HYDIN, SLC25A13, CREB5, OR5H8, HLTF, FMR1NB, ZNF679, IFNA17, SPN, FOXP2,
OR10J1, HYPK, SPECC1L, OR2T4, ALKBH3, CT47A1, GGTLC1, NLRP2, PIK3CG, ASAH2, APOBEC3D, SPATS1, TNFSF18, APOBEC3H, HLA-DQA1, TRIM43, HKDC1, TREML1, ZBED3, CCL23, SLITRK1, ALG10, GSTM1, LDAF1, ELAVL2,
VPS36, STAT1, ANGPTL2, TAC1, LEMD2, TMEM177, GALNT16, DOK5, METTL25, SPI1, LAMB1, NOS3, LRRN4, REG1A, PRH2, TMEM14EP, STAC3, ARSA, NCOA3, IFNA8, DCSTAMP, MARCHF6, UBE2A, KCNJ6, CEACAM21,
GABRA6, HDHD5, KRT82, GPR27, CRYGS, RRP1B, SLC9B1, ATP13A5, ZNF804B, LILRB1, KRTAP12-2, MEF2D, CST9LP1, PA2G4, HACD4, PPIL2, OTUD6A, TPSB2, RGS13, BNC1, CTCF, KRTAP10-9, SLC2A12, RORA, PCDHB9,
SLC37A4, SMPDL3A, CT47A6, PCDHGB5, SDHAF3, ELL3, NCEH1, ITGA4, KRTAP10-6, RCAN2, AGPS, TTC5, AMY2B, OR4N2, TGIF2LY, ZNF670, TBX4, RPE65, ST8SIA5, CFH, F5, OR10T2, HSF2BP, ANGPTL4, NUDT11,
STEEP1, CD276, ROBO1, TSEN15, PTPRO, SYN1, ZFP69, SIMC1, PIAS2, ZIC4, YTHDF1, CTSW, PMFBP1, GNB5, ATN1, SIK2, RDH11, H3C14, TRIM64C, MARVELD2, CRCT1, GTF2A2, STEAP4, LRP12, CDYL2,
HELT, YTHDF3, H2AC18, POFUT2, ADAM19, SIGMAR1, CXCL2, TCTN1, TRIM51G, DNAH7, RUVBL1, RPS12, OTOR, CNTN4, TBX2, IGFBP7, SLC33A2, SFTA2, NDUFA12, NGF, ST6GAL2, PLA2G7, SPRR2G, VKORC1L1, CCDC3,
ALG10B
